Organism: Drosophila melanogaster
Source: Gene Ontology annotations
Aspect: molecular function
Evidence codes: IEA electronic annotation

Genes annotated directly (1):
- Aps (Aps pyrophosphatase): enables, IEA

GO term: diphosphoinositol-polyphosphate diphosphatase activity
Catalysis of the reaction: diphospho-1D-myo-inositol polyphosphate + H2O = 1D-myo-inositol polyphosphate + phosphate.
Identifier: GO:0008486
Synonyms: diphospho-myo-inositol-polyphosphate diphosphohydrolase activity; diphosphoinositol polyphosphate phosphohydrolase activity; diphosphoinositol-polyphosphate phosphohydrolase activity
Parent terms: is a pyrophosphatase activity
Child terms with annotated genes: inositol diphosphate pentakisphosphate diphosphatase activity (1)
